Phenotype: absent maxillary sinus
Species: Mus musculus
Database: Mouse Genome Informatics, Mammalian Phenotype annotations of single-gene genotypes
Description: absence of the largest of the paranasal sinuses, a paired pyramid-shaped air sinus located within the maxillary bone which drains via the maxillary ostium into the infundibulum, then through the hiatus semilunaris into the middle meatus of the nose
Identifier: MP:0030093
Synonyms: absent antrum of Highmore; absent genyantrum; absent maxillary antra; absent maxillary antrum; missing maxillary sinus
Parent terms: is a abnormal maxillary sinus morphology; is a absent paranasal sinus

Genes whose perturbation gives this phenotype (1):
- Aldh1a3 (aldehyde dehydrogenase family 1, subfamily A3): Aldh1a3<tm1.1Pcn>/Aldh1a3<tm1.1Pcn> PMID:14623956
